GO term: cortical microtubule
Species: Sus scrofa
Database: Gene Ontology annotations
Description: Arrays of microtubules underlying and connected to the plasma membrane in the cortical cytosol.
Identifier: GO:0055028
Parent terms: is a cytoplasmic microtubule; part of cortical microtubule cytoskeleton
Aspect: cellular component
Evidence codes: IEA electronic annotation

Genes annotated directly (1):
- NUMA1 (nuclear mitotic apparatus protein 1): located in, IEA
